microRNA set: chloride ion binding (GO:0031404)
Species: Mus musculus
Database: miEAA, GO Annotations indirect mature

microRNAs (33):
mmu-let-7b-5p mmu-miR-1187 mmu-miR-1192 mmu-miR-1198-5p mmu-miR-3065-5p mmu-miR-3073a-5p mmu-miR-340-5p mmu-miR-369-3p mmu-miR-374b-5p mmu-miR-381-3p mmu-miR-466a-5p mmu-miR-466d-5p mmu-miR-466e-5p mmu-miR-466h-5p mmu-miR-466i-5p mmu-miR-466j mmu-miR-466k mmu-miR-466l-5p mmu-miR-466m-5p mmu-miR-466n-5p mmu-miR-466p-5p mmu-miR-467f mmu-miR-470-5p mmu-miR-495-3p mmu-miR-511-3p
mmu-miR-539-3p mmu-miR-592-5p mmu-miR-599 mmu-miR-669m-3p mmu-miR-669m-5p mmu-miR-669n mmu-miR-686 mmu-miR-712-5p
